Set: intracellular membrane-bounded organelle (part 2 of 4)
Species: Homo sapiens
Database: Harmonizome dataset LOCATE Predicted Protein Localization Annotations
Description: Organized structure of distinctive morphology and function, bounded by a single or double lipid bilayer membrane and occurring within the cell. Includes the nucleus, mitochondria, plastids, vacuoles, and vesicles. Excludes the plasma membrane. (Gene Ontology, GO_0043231)
Link: http://locate.imb.uq.edu.au/searchpages/HumanGO:0043231.shtml
Set type: cellular component
Association: protein-cellular component associations by sequence similarity to localization sequences
Measurement: association by computational motif search

Genes, continued:
DDX3X, DDX4, DDX42, DDX43, DDX46, DDX47, DDX49, DDX50, DDX51, DDX53, DDX54, DDX55, DDX56, DDX59, DDX6, DDX60, DDX60L, DEAF1, DECR1, DECR2, DEDD, DEDD2, DEF6, DEF8, DEFB104A,
DEFB109B, DEFB114, DEFB124, DEFB129, DEFB135, DEFT1P, DEK, DELEC1, DEMA1, DENND10P1, DENND1A, DENND1B, DENND1C, DENND2A, DENND2C, DENND2D, DENND3, DENND4A, DENND4B, DENND4C, DENND5A, DENND5B, DENND6A, DENND6B, DEPDC1,
DEPDC1B, DEPDC4, DEPDC5, DEPDC7, DEPP1, DERA, DERL1, DERL3, DES, DESI1, DESI2, DET1, DEUP1, DEXI, DFFB, DGAT2L7P, DGCR2, DGCR6, DGCR6L, DGCR8, DGKD, DGKH, DGKK, DGKZ, DGLUCY,
DGUOK, DHCR7, DHDDS, DHFR2, DHH, DHODH, DHPS, DHRS1, DHRS11, DHRS12, DHRS13, DHRS2, DHRS3, DHRS4, DHRS4L2, DHRS7, DHRS7B, DHRS7C, DHRS9, DHRSX, DHTKD1, DHX15, DHX16, DHX29, DHX30,
DHX32, DHX33, DHX34, DHX35, DHX36, DHX37, DHX38, DHX40, DHX57, DHX8, DHX9, DIABLO, DIAPH1, DIAPH3, DICER1, DIDO1, DIMT1, DIO1, DIO2, DIO3OS, DIP2A, DIP2B, DIP2C, DIP2C-AS1, DIPK1A,
DIPK1B, DIPK1C, DIPK2A, DIPK2B, DIRAS3, DIRC1, DIS3L, DIS3L2, DISC1, DISP2, DISP3, DIXDC1, DKFZP434E1119, DKFZP451A211, DKKL1, DLAT, DLC1, DLD, DLEC1, DLEU1, DLEU2, DLEU2L, DLEU7, DLG1, DLG2,
DLG3, DLG4, DLG5, DLGAP1, DLGAP3, DLGAP4, DLGAP5, DLK1, DLST, DLX1, DLX2, DLX3, DLX4, DLX5, DLX6, DMAC2, DMAP1, DMBX1, DMC1, DMD, DMGDH, DMKN, DMP1, DMRT1, DMRT3,
DMRTA1, DMRTA2, DMRTB1, DMRTC1, DMRTC2, DMTF1, DMTN, DMWD, DMXL2, DNA2, DNAAF1, DNAAF11, DNAAF3, DNAAF4, DNAAF5, DNAAF8, DNAAF9, DNAH11, DNAH14, DNAH17, DNAH5, DNAH6, DNAH7, DNAH8, DNAI1,
DNAI7, DNAJA3, DNAJB1, DNAJB11, DNAJB12, DNAJB13, DNAJB14, DNAJB2, DNAJB5, DNAJB9, DNAJC1, DNAJC10, DNAJC11, DNAJC13, DNAJC14, DNAJC15, DNAJC16, DNAJC19, DNAJC2, DNAJC21, DNAJC22, DNAJC25-GNG10, DNAJC28, DNAJC30, DNAJC4,
DNAJC5G, DNAJC6, DNAJC7, DNAJC8, DNAJC9, DNALI1, DNASE1, DNASE1L2, DNASE1L3, DNASE2, DNASE2B, DND1, DNER, DNHD1, DNLZ, DNM1L, DNM3, DNMT1, DNMT3A, DNMT3B, DNPEP, DNPH1, DNTT, DNTTIP1, DNTTIP2,
DOC2B, DOCK10, DOCK4, DOCK5, DOCK6, DOCK7, DOCK8, DOCK8-AS1, DOCK9, DOK1, DOK2, DOK3, DOK5, DOK6, DOK7, DOLPP1, DONSON, DOP1A, DOT1L, DPAGT1, DPCD, DPEP1, DPEP2, DPEP3, DPF1,
DPF2, DPH1, DPH2, DPH5, DPM1, DPM2, DPM3, DPP10, DPP3, DPP4, DPP6, DPP7, DPP9, DPPA2, DPPA3, DPPA4, DPRX, DPT, DPY19L1, DPY19L2, DPY19L2P1, DPY19L2P4, DPY19L3, DPY19L4, DPY30,
DPYSL2, DPYSL5, DQX1, DR1, DRAM1, DRAP1, DRAXIN, DRC11L, DRC3, DRC7, DRC8, DRGX, DRICH1, DROSHA, DSC1, DSC2, DSC3, DSCAML1, DSCC1, DSCR4, DSCR8, DSCR9, DSE, DSEL, DSG2,
DSG3, DSN1, DSPP, DST, DTD1, DTD2, DTL, DTNA, DTNB, DTNBP1, DTWD2, DTX2, DTX2P1-UPK3BP1-PMS2P11, DTX3, DTX3L, DTX4, DTYMK, DUBR, DUOX1, DUS1L, DUS3L, DUSP1, DUSP10, DUSP11, DUSP2,
DUSP26, DUSP28, DUSP3, DUSP4, DUSP5, DUSP5P1, DUSP7, DUSP8, DUSP9, DUT, DUX1, DUX3, DUX4L1, DUX4L11, DUX4L15, DUX4L17, DUX4L4, DUX4L6, DUX4L7, DUX4L8, DUXA, DUXAP9, DVL3, DXO, DYDC1,
DYDC2, DYM, DYNC1I2, DYNC1LI2, DYNC2H1, DYNC2LI1, DYNLT1, DYRK1A, DYRK1B, DYRK2, DYRK3, DZANK1, DZIP1, DZIP1L, E2F1, E2F2, E2F3, E2F4, E2F5, E2F6, E2F7, E2F8, EAF1, EAF2, EAPP,
EARS2, EBAG9, EBF1, EBF2, EBF3, EBF4, EBLN1, EBLN2, EBNA1BP2, EBP, EBPL, ECD, ECE1, ECE2, ECEL1P2, ECH1, ECHDC1, ECHDC2, ECHDC3, ECHS1, ECI1, ECI2, ECM1, ECPAS, ECRG4,
ECSCR, ECSIT, ECT2, ECT2L, EDA, EDARADD, EDC4, EDDM3A, EDDM3B, EDEM2, EDEM3, EDF1, EDRF1, EEA1, EED, EEF1A1, EEF1A1P11, EEF1A1P12, EEF1A1P5, EEF1AKMT1, EEF1AKMT2, EEF1AKMT3, EEF1B2P5, EEF1D, EEF1DP1,
EEF1DP5, EEF1E1, EEF1G, EEF2K, EEF2KMT, EEIG1, EEIG2, EFCAB11, EFCAB12, EFCAB14, EFCAB3, EFCAB5, EFCAB6, EFCAB7, EFCAB9, EFHC1, EFHC2, EFHD1, EFHD2, EFNB2, EFR3A, EFR3B, EFS, EGFLAM, EGLN1,
EGLN2, EGLN3, EGR1, EGR2, EGR3, EGR4, EHBP1, EHBP1L1, EHD2, EHD4, EHF, EHHADH, EHMT1, EHMT2, EI24, EID1, EID2, EID2B, EIF1, EIF1B, EIF2A, EIF2AK1, EIF2AK2, EIF2AK3, EIF2AK4,
EIF2B4, EIF2B5, EIF2D, EIF2S1, EIF3A, EIF3B, EIF3CL, EIF3D, EIF3F, EIF3FP3, EIF3G, EIF3H, EIF3J, EIF3J-DT, EIF3L, EIF3LP3, EIF4A1, EIF4A2, EIF4A2P4, EIF4B, EIF4E1B, EIF4E2, EIF4EBP1, EIF4EBP2, EIF4EBP3,
EIF4ENIF1, EIF4G1, EIF4G2, EIF4G3, EIF4H, EIF5, EIF5A, ELAC1, ELAC2, ELAPOR1, ELAVL1, ELAVL2, ELAVL3, ELAVL4, ELF1, ELF2, ELF2P4, ELF3, ELF5, ELFN1, ELFN2, ELK1, ELK1P1, ELK3, ELK4,
ELL, ELL2, ELL3, ELMO2, ELMO3, ELMOD3, ELN, ELOF1, ELOVL5, ELP2, ELP3, ELP4, ELP5, EMB, EMC1, EMC10, EMC3, EMC4, EMC6, EMC7, EMC9, EMCN, EMD, EME1, EME2,
EML1, EML3, EML4, EML5, EML6, EMSY, EMX1, EMX2, EN1, EN2, ENAH, ENAM, ENDOD1, ENDOG, ENGASE, ENKD1, ENO4, ENOPH1, ENOSF1, ENOX2, ENPP4, ENPP5, ENPP6, ENPP7, ENSA,
ENTHD1, ENTPD1, ENTPD2, ENTPD3, ENTPD4, ENTPD5, ENTPD6, ENTPD7, ENTPD8, ENTR1, ENTREP3, EOGT, EOLA1, EOLA2, EOMES, EP300, EP400, EP400P1, EPAS1, EPB41L1, EPB41L4A-AS1, EPB41L4B, EPB41L5, EPC1, EPC2,
EPDR1, EPG5, EPHA10, EPHA6, EPHB2, EPHB6, EPHX1, EPHX2, EPHX3, EPHX4, EPM2A, EPN3, EPOP, EPPK1, EPRS1, EPS15, EPS15L1, EPS8, EPS8L1, EPS8L2, EPS8L3, EPSTI1, EPX, EPYC, EQTN,
ERAL1, ERAP1, ERAS, ERBB2, ERBB4, ERBIN, ERC1, ERC2, ERCC1, ERCC2, ERCC4, ERCC5, ERCC6, ERCC6L, ERCC6L2, ERCC6L2-AS1, ERCC8, ERF, ERG, ERGIC1, ERGIC2, ERGIC3, ERI1, ERI2, ERI3,
ERICH1, ERICH3, ERICH6B, ERLEC1, ERLIN1, ERLIN2, ERMARD, ERMP1, ERN1, ERN2, ERO1A, ERO1B, ERP27, ERP29, ERP44, ERRFI1, ERVFRD-1, ERVMER61-1, ERVW-1, ESCO1, ESCO2, ESF1, ESPL1, ESPN, ESPNL,
ESPNP, ESR1, ESR2, ESRP2, ESRRA, ESRRB, ESRRG, ESS2, ESX1, ESYT1, ESYT2, ESYT3, ETAA1, ETFA, ETFB, ETFBKMT, ETFDH, ETFRF1, ETHE1, ETNK1, ETNK2, ETS1, ETS2, ETV1, ETV2,
ETV3, ETV3L, ETV4, ETV5, ETV6, ETV7, EVA1A, EVA1B, EVA1C, EVC, EVC2, EVI5, EVI5L, EVL, EVPL, EVX1, EVX2, EWSR1, EXD1, EXD2, EXD3, EXO1, EXOC3-AS1, EXOC3L1, EXOC3L4,
EXOC4, EXOC7, EXOC8, EXOG, EXOSC10, EXOSC3, EXOSC4, EXOSC5, EXOSC6, EXOSC8, EXOSC9, EXPH5, EXT1, EXT2, EXTL1, EXTL2, EXTL3, EYA1, EYA2, EYA3, EYA4, EZH1, EZH2, EZHIP, F11R,
F5, F8, F8A2, FA2H, FAAH, FAAH2, FAAP100, FAAP20, FADD, FAF1, FAF2, FAIM, FAM107A, FAM107B, FAM110B, FAM110C, FAM110D, FAM114A1, FAM117A, FAM117B, FAM120A, FAM120AOS, FAM120C, FAM124A, FAM131A,
FAM131B, FAM131C, FAM133A, FAM133B, FAM135A, FAM135B, FAM13A, FAM13A-AS1, FAM13B, FAM13C, FAM149A, FAM151A, FAM151B, FAM153A, FAM153B, FAM153CP, FAM156A, FAM161A, FAM161B, FAM162A, FAM162B, FAM167A, FAM167B, FAM168A, FAM168B,
FAM169A, FAM170A, FAM170B, FAM171A1, FAM171A2, FAM171B, FAM174A, FAM174B, FAM174C, FAM177A1, FAM180A, FAM180B, FAM181A, FAM181B, FAM182A, FAM184A, FAM184B, FAM185A, FAM186A, FAM187B, FAM193A, FAM193B, FAM194C, FAM199X, FAM201A,
FAM201B, FAM204A, FAM209A, FAM209B, FAM20B, FAM20C, FAM215B, FAM216A, FAM216B, FAM217A, FAM217B, FAM218A, FAM219A, FAM219B, FAM220A, FAM220BP, FAM221A, FAM221B, FAM222A, FAM222B, FAM223A, FAM225B, FAM227A, FAM227B, FAM228A,
FAM229B, FAM230B, FAM231A, FAM231D, FAM234B, FAM241A, FAM27B, FAM27D1, FAM27E2, FAM27E5, FAM30A, FAM3A, FAM3B, FAM3C, FAM3D, FAM43A, FAM43B, FAM47A, FAM47B, FAM47C, FAM50B, FAM53A, FAM53B, FAM66E, FAM74A1,
FAM74A3, FAM74A4, FAM78A, FAM78B, FAM81A, FAM86B2, FAM86B3P, FAM86C1P, FAM86C2P, FAM86FP, FAM87B, FAM89A, FAM89B, FAM8A1, FAM90A1, FAM90A10, FAM90A11, FAM90A12, FAM90A13, FAM90A14, FAM90A16, FAM90A18, FAM90A20, FAM90A22, FAM90A23,
FAM90A24, FAM90A25P, FAM90A27P, FAM90A3, FAM90A4P, FAM90A5, FAM90A6P, FAM90A7, FAM90A8, FAM90A9, FAM91A1, FAM99A, FAM99B, FAM9A, FAM9B, FAM9C, FAN1, FANCA, FANCC, FANCE, FANCF, FANCG, FANCL, FANCM, FAR1,
FAR2, FAR2P1, FARP1, FARS2, FAS, FASN, FASTK, FASTKD1, FASTKD3, FASTKD5, FAT1, FAT3, FATE1, FAXC, FAXDC2, FBF1, FBL, FBLIM1, FBLL1, FBLN1, FBLN2, FBN1, FBN3, FBRS, FBRSL1,
FBXL14, FBXL15, FBXL18, FBXL19, FBXL21P, FBXL22, FBXL6, FBXL7, FBXL8, FBXL9P, FBXO10, FBXO11, FBXO16, FBXO21, FBXO24, FBXO25, FBXO27, FBXO28, FBXO3, FBXO31, FBXO32, FBXO33, FBXO34, FBXO36, FBXO38,
FBXO4, FBXO40, FBXO41, FBXO42, FBXO43, FBXO44, FBXO46, FBXO7, FBXO9, FBXW2, FBXW4, FBXW5, FBXW7, FBXW9, FCAMR, FCAR, FCER1A, FCER2, FCF1, FCGBP, FCGR1A, FCGR1BP, FCGR2B, FCGR2C, FCGR3A,
FCGR3B, FCHO1, FCHSD1, FCHSD2, FCN1, FCRL1, FCRL2, FCRL3, FCRL4, FCRL5, FCRL6, FCRLA, FCRLB, FDCSP, FDPS, FDX1, FDX2, FDXR, FECH, FEM1A, FEM1C, FEN1, FEN1P1, FER1L5, FERD3L,
FERMT1, FES, FETUB, FEV, FEZ2, FEZF1, FEZF2, FGA, FGD1, FGD2, FGD4, FGD5, FGF13, FGF20, FGF5, FGFR1, FGFR1OP2, FGFR2, FGFR3, FGFR4, FGFRL1, FGGY, FGL1, FH, FHAD1,
FHDC1, FHIP1B, FHIP2A, FHIP2B, FHL1, FHL2, FHL3, FHL5, FHOD3, FIBCD1, FIBIN, FIBP, FICD, FIG4, FIGLA, FIGN, FIGNL1, FILIP1, FILIP1L, FIP1L1, FIRRE, FIRRM, FITM1, FITM2, FIZ1,
FJX1, FKBP10, FKBP11, FKBP15, FKBP1A, FKBP1C, FKBP2, FKBP7, FKBP8, FKBP9, FKBPL, FKRP, FKTN, FLACC1, FLAD1, FLCN, FLG, FLI1, FLJ13224, FLJ20518, FLJ20712, FLJ22184, FLJ31945, FLJ32154, FLJ32255,
FLJ32790, FLJ36840, FLJ36848, FLJ38576, FLJ38894, FLJ39080, FLJ40039, FLJ43681, FLJ45482, FLJ45513, FLJ45721, FLJ45872, FLJ46875, FLNA, FLRT1, FLT1, FLT3, FLT3LG, FLVCR1, FLVCR2, FLYWCH1, FLYWCH2, FMC1-LUC7L2, FMN1, FMN2,
FMNL1, FMNL2, FMNL3, FMO1, FMO3, FMO4, FMO5, FMO6P, FMO9P, FMR1NB, FN1, FN3KRP, FNBP1L, FNBP4, FNDC1, FNDC11, FNDC3A, FNDC4, FNIP1, FNTA, FOCAD, FOLH1, FOLR2, FOS, FOSB,
FOSL1, FOSL2, FOXA1, FOXA2, FOXA3, FOXB1, FOXB2, FOXC1, FOXC2, FOXD2, FOXD4, FOXD4L1, FOXD4L3, FOXD4L5, FOXD4L6, FOXE1, FOXE3, FOXF1, FOXF2, FOXG1, FOXH1, FOXI1, FOXI2, FOXI3, FOXJ1,
FOXJ2, FOXJ3, FOXK1, FOXK2, FOXL2, FOXM1, FOXN1, FOXN2, FOXN3, FOXN3-AS1, FOXN4, FOXO1, FOXO3, FOXO4, FOXP1, FOXP2, FOXP3, FOXP4, FOXQ1, FOXR1, FOXR2, FOXRED1, FOXRED2, FOXS1, FPGS,
FRA10AC1, FRAS1, FRAT1, FREM1, FREM2, FREM3, FRG1BP, FRG2, FRG2B, FRMD1, FRMD3, FRMD4A, FRMD4B, FRMD5, FRMD6, FRMD6-AS1, FRMD8, FRMPD2, FRMPD3, FRMPD4, FRRS1L, FRS2, FRS3, FRY, FRYL,
FSAF1, FSBP, FSCB, FSCN2, FSD1, FSHR, FSIP1, FSIP2, FSTL4, FSTL5, FTCDNL1, FTH1P19, FTHL18P, FTO, FTSJ1, FTSJ3, FUBP1, FUBP3, FUCA1, FUCA2, FUNDC1, FUNDC2, FUOM, FURIN, FUS,
FUT2, FUT3, FUT4, FUT5, FUT6, FUT7, FUT8, FUT9, FUZ, FXN, FXR2, FXYD2, FXYD5, FYB1, FYB2, FYCO1, FYTTD1, FZD5, FZR1, G3BP1, G3BP2, G6PC2, G6PD, GAA, GAB1,
GAB2, GAB3, GAB4, GABARAPL1, GABARAPL2, GABARAPL3, GABPA, GABRA2, GABRB3, GABRD, GABRQ, GABRR3, GAD1, GAD2, GADD45G, GADD45GIP1, GADL1, GAGE1, GAGE12G, GAGE13, GAGE3, GAGE6, GAGE8, GAK, GAL3ST1,
GAL3ST2, GAL3ST3, GAL3ST4, GALC, GALE, GALNS, GALNT1, GALNT10, GALNT11, GALNT12, GALNT13, GALNT14, GALNT15, GALNT16, GALNT18, GALNT2, GALNT3, GALNT5, GALNT6, GALNT7, GALNT8, GALNT9, GALNTL5, GALNTL6, GALT,
GAMT, GANAB, GAPDH, GAPDHS, GAPT, GAPVD1, GAR1, GAREM1, GAREM2, GARIN1A, GARIN1B, GARIN3, GARIN4, GARIN5A, GARIN5B, GARNL3, GARRE1, GARS1, GART, GAS1, GAS2, GAS2L1, GAS6, GAS6-AS1, GASK1A,
GASK1B, GATA1, GATA2, GATA3, GATA3-AS1, GATA4, GATA5, GATA6, GATAD1, GATAD2A, GATB, GATD1, GATD3, GATM, GBA1, GBA2, GBA3, GBE1, GBGT1, GBP3, GBP6, GBX2, GCAT, GCC1, GCDH,
GCFC2, GCG, GCH1, GCLM, GCM1, GCM2, GCN1, GCNA, GCNT1, GCNT2, GCNT4, GCNT7, GCOM1, GCSAM, GCSAML, GCSH, GDA, GDAP1L1, GDAP2, GDI2, GDNF, GDPD2, GDPGP1, GEMIN2, GEMIN4,
GEMIN5, GEMIN7, GEMIN8, GET3, GET4, GFAP, GFER, GFI1, GFI1B, GFM1, GFOD1, GFOD2, GFPT1, GFRA3, GGA1, GGA2, GGA3, GGACT, GGCX, GGH, GGN, GGNBP2, GGPS1, GGT2P, GGT4P,
GGT5, GGT7, GGT8P, GGTA1P, GGTLC2, GH1, GHDC, GHITM, GHR, GHRHR, GID4, GIGYF1, GIGYF2, GIMAP1, GIMAP2, GIMAP4, GIMAP5, GIMAP6, GIMAP7, GIMAP8, GIN1, GINM1, GINS1, GINS2, GINS3,
GIT1, GIT2, GK, GK2, GK3, GKAP1, GLA, GLB1, GLB1L, GLB1L2, GLB1L3, GLCCI1, GLCE, GLDC, GLE1, GLG1, GLI1, GLI2, GLI3, GLI4, GLIDR, GLIPR1L2, GLIS1, GLIS2, GLIS3,
GLIS3-AS1, GLMP, GLO1, GLOD4, GLRX2, GLRX5, GLS, GLS2, GLT6D1, GLT8D1, GLT8D2, GLTP, GLTPD2, GLUD1, GLUD2, GLYAT, GLYATL1, GLYATL1P4, GLYATL2, GLYATL3, GLYCTK, GLYR1, GM2A, GMDS, GMEB1,
GMEB2, GMIP, GML, GMNC, GMNN, GMPPA, GMPPB, GMPR, GMPR2, GNA12, GNA14, GNA15, GNAI1, GNAI2, GNAI3, GNAL, GNAO1, GNAQ, GNAS, GNAT1, GNAT2, GNAT3, GNAZ, GNB1, GNB5,
GNG10, GNG11, GNG12, GNG13, GNG2, GNG3, GNG4, GNG5, GNG7, GNG8, GNGT1, GNGT2, GNL1, GNL2, GNL3, GNLY, GNPAT, GNPTAB, GNPTG, GNRH1, GNRH2, GNS, GOLGA1, GOLGA2, GOLGA2P2Y,
GOLGA2P5, GOLGA2P7, GOLGA3, GOLGA5, GOLGA6A, GOLGA6B, GOLGA6C, GOLGA6D, GOLGA6L1, GOLGA6L10, GOLGA6L22, GOLGA6L4, GOLGA6L9, GOLGA7, GOLGA7B, GOLGA8A, GOLGA8B, GOLGA8J, GOLGA8K, GOLGA8M, GOLGA8N, GOLGA8T, GOLGB1, GOLIM4, GOLM1,
GOLM2, GON4L, GON7, GORAB, GORASP1, GORASP2, GOSR1, GOSR2, GOT1, GOT1L1, GOT2, GP1BA, GP6, GPAA1, GPALPP1, GPAM, GPANK1, GPAT2, GPAT3, GPAT4, GPATCH1, GPATCH11, GPATCH2, GPATCH2L, GPATCH3,
GPATCH4, GPATCH8, GPBP1, GPBP1L1, GPC1, GPC2, GPC3, GPC4, GPC5, GPC6, GPD2, GPER1, GPHRA, GPI, GPIHBP1, GPKOW, GPLD1, GPM6A, GPN2, GPR107, GPR108, GPR137, GPR137B, GPR137C, GPR143,
GPR151, GPR157, GPR158, GPR162, GPR179, GPR180, GPR35, GPR75-ASB3, GPRASP2, GPRC5C, GPRIN1, GPRIN2, GPRIN3, GPS1, GPS2, GPSM1, GPSM2, GPSM3, GPT2, GPX3, GPX5, GPX7, GRAMD1A, GRAMD1B, GRAMD1C,
GRAMD2A, GRAMD2B, GRAMD4, GRAP, GRAP2, GRAPL, GRB14, GRB7, GREB1, GREB1L, GREP1, GRHL1, GRHL2, GRHL3, GRHPR, GRIA3, GRIA4, GRID1, GRID2, GRIFIN, GRIK1, GRIK2, GRIN1, GRIN2B, GRIP1,
GRIP2, GRIPAP1, GRK1, GRK5, GRM6, GRM7, GRPEL1, GRPEL2, GRSF1, GRTP1, GRXCR2, GSAP, GSC, GSC2, GSDMA, GSDMB, GSDME, GSE1, GSG1, GSG1L, GSK3A, GSK3B, GSN, GSN-AS1, GSR,
GSS, GSTA1, GSTA12P, GSTA3, GSTA4, GSTA5, GSTK1, GSTM1, GSTM2, GSTM3, GSTM4, GSTM5, GSTP1, GSTT1, GSTT2B, GSTZ1, GSX2, GTF2A1, GTF2A1L, GTF2A2, GTF2B, GTF2E1, GTF2E2, GTF2F1, GTF2F2,
GTF2H1, GTF2H2, GTF2H2B, GTF2H3, GTF2H4, GTF2I, GTF2IRD1, GTF2IRD2, GTF2IRD2B, GTF3A, GTF3C1, GTF3C2, GTF3C4, GTF3C5, GTPBP1, GTPBP10, GTPBP3, GTPBP4, GTPBP8, GTSE1, GUCA1A, GUF1, GUK1, GUSB, GUSBP3,
GUSBP4, GXYLT1, GXYLT1P2, GYG1, GYG2, GYPA, GYPB, GYPC, GYS1, GYS2, GZF1, GZMB, H1-0, H1-1, H1-10, H1-2, H1-3, H1-4, H1-5, H1-6, H1-7, H1-8, H1-9P, H2AB1, H2AB2,
H2AC1, H2AC11, H2AC12, H2AC14, H2AC19, H2AC20, H2AC21, H2AC6, H2AC7, H2AC8, H2AJ, H2AP, H2AX, H2AZ1, H2AZ2, H2BC1, H2BC10, H2BC11, H2BC12, H2BC12L, H2BC13, H2BC14, H2BC15, H2BC17, H2BC18,
H2BC21, H2BC26, H2BC3, H2BC5, H2BC9, H2BW1, H2BW2, H3-3A, H3-4, H3-5, H3-7, H3C1, H3C13, H3C15, H3P16, H3P44, H3Y1, H3Y2, H4C1, H4C16, H4C7, H6PD, HAAO, HABP4, HACD1,
HACD2, HACD3, HACL1, HACL2, HADH, HADHA, HAGHL, HAND1, HAND2, HAND2-AS1, HAO1, HAO2, HAP1, HAPSTR1, HARBI1, HARS2, HAS1, HAS2, HAS3, HASPIN, HAT1, HAUS1, HAUS2, HAUS5, HAUS6,
HAUS7, HAUS8, HAX1, HBG2, HBP1, HBS1L, HCCS, HCFC1, HCFC1R1, HCFC2, HCG18, HCG22, HCG27, HCG4, HCG4B, HCG9, HCP5, HCRT, HDAC1, HDAC10, HDAC11, HDAC2, HDAC3, HDAC4, HDAC5,
HDAC6, HDAC7, HDAC8, HDAC9, HDC, HDDC2, HDDC3, HDGF, HDGFL1, HDGFL2, HDGFL3, HDHD2, HDHD3, HDHD5, HDX, HEATR1, HEATR3, HEATR4, HEATR5A, HEATR5B, HEATR6, HEATR9, HEBP2, HECA, HECTD1,
HECTD2, HECW1, HECW2, HEG1, HELB, HELLS, HELQ, HELT, HELZ2, HEMK1, HEPACAM, HEPACAM2, HEPH, HEPHL1, HERC1, HERC2, HERC4, HERC6, HERPUD1, HERPUD2, HES1, HES2, HES3, HES4, HES5,
HES6, HES7, HEXA, HEXB, HEXD, HEXIM1, HEXIM2, HEY1, HEY2, HEYL, HFE, HGF, HGH1, HGS, HGSNAT, HHATL, HHCM, HHEX, HHIP, HHIP-AS1, HHIPL1, HHIPL2, HHLA1, HHLA2, HIBADH,
HIBCH, HIC1, HIC2, HID1, HIF1A, HIF1AN, HIF3A, HIGD1A, HIGD1B, HIKESHI, HILPDA, HINT2, HIP1, HIP1R, HIPK1, HIPK2, HIPK3, HIPK4, HIRA, HIRIP3, HIVEP1, HIVEP2, HIVEP3, HJURP, HJV,
HLA-B, HLA-C, HLA-DMA, HLA-DMB, HLA-DOA, HLA-DOB, HLA-DPA1, HLA-DPB1, HLA-DQA1, HLA-DQA2, HLA-DQB2, HLA-DRB1, HLA-DRB3, HLA-DRB5, HLA-E, HLA-F, HLA-G, HLA-J, HLCS, HLF, HLTF, HLX, HM13, HMBOX1, HMBS,
HMCES, HMG20A, HMG20B, HMGA1, HMGA2, HMGB1, HMGB1P1, HMGB1P26, HMGB2, HMGB3, HMGB3P22, HMGB3P24, HMGB3P27, HMGB4, HMGCL, HMGCLL1, HMGCR, HMGCS2, HMGN1, HMGN1P21, HMGN1P36, HMGN1P38, HMGN2, HMGN2P16, HMGN2P25,
HMGN2P46, HMGN2P6, HMGN2P7, HMGN3, HMGN4, HMGN5, HMGXB3, HMGXB4, HMHB1, HMMR, HMOX1, HMOX2, HMX1, HMX2, HMX3, HNF1A, HNF1B, HNF4A, HNF4G, HNMT, HNRNPA0, HNRNPA1, HNRNPA1L2, HNRNPA1L3, HNRNPA1P12,
HNRNPA1P20, HNRNPA1P35, HNRNPA1P4, HNRNPA1P52, HNRNPA1P60, HNRNPA1P63, HNRNPA1P66, HNRNPA1P7, HNRNPA1P8, HNRNPA2B1, HNRNPA3, HNRNPA3P1, HNRNPA3P5, HNRNPA3P6, HNRNPAB, HNRNPC, HNRNPCL1, HNRNPCL2, HNRNPD, HNRNPDL, HNRNPF, HNRNPH1, HNRNPH2, HNRNPH3, HNRNPK,
HNRNPKP4, HNRNPL, HNRNPM, HNRNPR, HNRNPUL1, HNRNPUL2, HOATZ, HOGA1, HOMER1, HOMER2, HOMER3, HOMEZ, HOPX, HORMAD1, HORMAD2, HOXA1, HOXA10, HOXA11, HOXA13, HOXA2, HOXA3, HOXA4, HOXA5, HOXA6, HOXA7,
HOXA9, HOXB1, HOXB13, HOXB2, HOXB3, HOXB4, HOXB5, HOXB6, HOXB7, HOXB8, HOXB9, HOXC10, HOXC11, HOXC13, HOXC4, HOXC6, HOXC8, HOXC9, HOXD1, HOXD10, HOXD11, HOXD12, HOXD13, HOXD3, HOXD8,
HOXD9, HP, HP1BP3, HPD, HPDL, HPGD, HPGDS, HPS1, HPS4, HPS5, HPS6, HPSE, HPSE2, HR, HRC, HRCT1, HRES1, HRK, HROB, HS1BP3, HS2ST1, HS3ST1, HS3ST2, HS3ST3A1, HS3ST3B1,
HS3ST5, HS3ST6, HS6ST1, HS6ST2, HS6ST3, HSBP1, HSCB, HSD11B1, HSD11B1L, HSD11B2, HSD17B1, HSD17B10, HSD17B11, HSD17B12, HSD17B13, HSD17B2, HSD17B3, HSD17B4, HSD17B6, HSD17B7, HSD17B7P2, HSD17B8, HSD3B1, HSD3B2, HSD3B7,
HSDL1, HSDL2, HSF1, HSF2, HSF4, HSF5, HSFX2, HSFY1, HSH2D, HSP90AA1, HSP90AA5P, HSP90B1, HSP90B3P, HSPA12A, HSPA12B, HSPA13, HSPA14, HSPA8P14, HSPA9, HSPB1, HSPB6, HSPB7, HSPBAP1, HSPBP1, HSPD1,
HSPE1, HSPG2, HTATSF1, HTN1, HTN3, HTR3D, HTR3E, HTRA2, HUNK, HUS1B, HUWE1, HVCN1, HYAL1, HYAL2, HYAL3, HYAL4, HYCC1, HYCC2, HYDIN, HYI, HYKK, HYLS1, HYOU1, HYPK, IARS1,
IARS2, IARS2P1, IBA57, IBA57-DT, IBTK, ICE1, ICE2P1, ICE2P2, ICMT, ICMT-DT, ID1, ID2, ID2B, ID3, ID4, IDE, IDH2, IDH3A, IDH3B, IDH3G, IDI1, IDNK, IDS, IDUA, IER3,
IER5L, IFFO1, IFFO2, IFI16, IFI27, IFI27L1, IFI27L2, IFI30, IFI44, IFI6, IFIT1, IFIT2, IFITM2, IFITM5, IFNAR1, IFNAR2, IFNGR2, IFNL1, IFNLR1, IFRD1, IFRD2, IFT140, IFT172, IFT22, IFT25,
IFT27, IFT38, IFT43, IFT57, IFT74, IFT80, IGBP1, IGBP1C, IGDCC3, IGDCC4, IGF2-AS, IGF2BP3, IGF2R, IGFLR1, IGHM, IGKV1OR-3, IGKV1OR10-1, IGLL1, IGLL3P, IGLON5, IGSF1, IGSF10, IGSF21, IGSF3, IGSF5,
IGSF8, IGSF9, IGSF9B, IHH, IHO1, IK, IKBIP, IKBKE-AS1, IKBKG, IKZF1, IKZF2, IKZF3, IKZF4, IKZF5, IL10RA, IL10RB, IL11RA, IL13RA1, IL15RA, IL16, IL17RA, IL17RB, IL17RC, IL17RD, IL17RE,
IL18BP, IL1R2, IL20, IL20RA, IL21, IL21R, IL22, IL22RA1, IL22RA2, IL23A, IL23R, IL24, IL27, IL2RB, IL2RG, IL31RA, IL32, IL33R, IL34, IL36B, IL38, IL3RA, IL4I1, IL4R, IL5RA,
IL6R, IL6ST, IL7R, IL9RP2, ILDR1, ILDR2, ILF2, ILF3, ILKAP, ILRUN, IMMP1L, IMMP2L, IMMT, IMP3, IMP4, IMPDH1, IMPG1, INAVA, INCA1, INCENP, INF2, ING1, ING2, ING3, ING5,
INHBB, INHBE, INIP, INKA2, INO80, INO80B, INO80C, INO80D, INO80E, INPP4A, INPP5A, INPP5B, INPP5E, INPP5F, INPP5J, INPP5K, INPPL1, INSC, INSIG1, INSL5, INSL6, INSM1, INSM2, INSYN1, INTS1,
INTS10, INTS11, INTS13, INTS15, INTS3, INTS4, INTS5, INTS6, INTS6L, INTS7, INTS8, INTS9, INVS, IP6K1, IP6K2, IP6K3, IPCEF1, IPO11, IPO13, IPO4, IPO5, IPO9, IPPK, IQCC, IQCE,
IQCF1, IQCF3, IQCH, IQCJ-SCHIP1, IQCK, IQCN, IQGAP2, IQSEC3, IQUB, IRAG1, IRAG2, IRAK1, IRAK4, IRF1, IRF2, IRF2BP1, IRF2BP2, IRF2BPL, IRF3, IRF4, IRF5, IRF6, IRF7, IRF9, IRGM,
IRGQ, IRS1, IRS2, IRS3P, IRS4, IRX1, IRX2-DT, IRX3, IRX4, IRX5, IRX6, ISCA1, ISCA1P1, ISCA2, ISCU, ISG20, ISG20L2, ISL1, ISL2, ISLR2, ISM1, ISM2, ISOC2, IST1, ISX,
ISY1-RAB43, ITCH, ITGA2B, ITGA3, ITGA4, ITGA6, ITGA7, ITGAD, ITGAX, ITGB1BP1, ITGB1BP2, ITGB3, ITGB3BP, ITGB5, ITGB7, ITIH1, ITIH2, ITIH3, ITIH4, ITIH5, ITIH6, ITPKA, ITPKB, ITPKC, ITPR1,
ITPR2, ITPR3, ITPRID1, ITPRIP, ITPRIPL2, ITSN1, ITSN2, IVD, IVL, IWS1, IYD, IZUMO1R, IZUMO2, IZUMO4, JADE1, JADE2, JADE3, JAG2, JAKMIP1, JAKMIP3, JAM2, JAM3, JAML, JARID2, JAZF1,
JCAD, JDP2, JHY, JMJD1C, JMJD1C-AS1, JMJD4, JMJD6, JMJD7-PLA2G4B, JMJD8, JOSD1, JOSD2, JPH1, JPH2, JPH3, JPH4, JPT1, JPT2, JRK, JRKL, JUN, JUNB, JUND, KAAG1, KALRN, KANK1,
KANK2, KANK3, KANK4, KANSL1, KANSL1-AS1, KANSL1L, KANSL2, KASH5, KAT14, KAT2A, KAT2B, KAT5, KAT6A, KAT7, KAT8, KATNA1, KATNAL1, KATNAL2, KATNB1, KATNIP, KAZALD1, KAZN, KBTBD11, KBTBD13, KBTBD7,
KCMF1, KCNA1, KCNAB1, KCNAB2, KCNAB3, KCNC4, KCNE2, KCNE5, KCNG1, KCNG2, KCNG4, KCNH2, KCNH8, KCNIP2, KCNIP3, KCNIP4, KCNJ4, KCNJ5-AS1, KCNK17, KCNK2, KCNK7, KCNQ1, KCNQ1DN, KCNQ2, KCNQ3,
KCNQ4, KCNQ5, KCNRG, KCNT1, KCNT2, KCP, KCTD10, KCTD11, KCTD12, KCTD13, KCTD15, KCTD16, KCTD17, KCTD18, KCTD2, KCTD20, KCTD3, KCTD4, KCTD5, KCTD8, KCTD9, KDF1, KDM1A, KDM2A, KDM2B,
KDM3A, KDM3B, KDM4A, KDM4B, KDM4C, KDM4D, KDM4E, KDM5A, KDM5B, KDM5C, KDM5D, KDM6A, KDM6B, KDM7A, KDM8, KDSR, KEAP1, KERA, KGD4, KHDC1, KHDC3L, KHDC4, KHDRBS1, KHDRBS2, KHDRBS3,
KHNYN, KHSRP, KIAA0319, KIAA0319L, KIAA0513, KIAA0753, KIAA0930, KIAA1143, KIAA1191, KIAA1210, KIAA1217, KIAA1328, KIAA1549, KIAA1549L, KIAA1614, KIAA1755, KIAA1958, KIAA2013, KICS2, KIDINS220, KIF12, KIF13A, KIF13B, KIF14, KIF15,
KIF16B, KIF17, KIF18B, KIF19, KIF1A, KIF1B, KIF1C, KIF21A, KIF21B, KIF23, KIF24, KIF25, KIF26A, KIF26B, KIF27, KIF2C, KIF3B, KIF3C, KIF5C, KIF6, KIF7, KIFAP3, KIFC1, KIFC2, KIFC3,
KIN, KIR2DL1, KIR2DL2, KIR2DL3, KIR2DL4, KIR2DL5A, KIR2DS1, KIR2DS2, KIR2DS4, KIR3DL2, KIR3DL3, KIR3DS1, KIR3DX1, KIRREL1, KIRREL2, KIRREL3, KISS1, KIT, KITLG, KIZ, KLC1, KLC3, KLC4, KLF1, KLF10,
KLF11, KLF12, KLF13, KLF14, KLF15, KLF16, KLF17, KLF2, KLF3, KLF4, KLF5, KLF6, KLF7, KLF8, KLF9, KLHDC10, KLHDC4, KLHDC7B, KLHDC8A, KLHDC8B, KLHDC9, KLHL13, KLHL17, KLHL18, KLHL21,
KLHL24, KLHL29, KLHL3, KLHL30, KLHL30-AS1, KLHL32, KLHL33, KLHL34, KLHL5, KLHL8, KLK1, KLK10, KLK14, KLK15, KLK3, KLK6, KLK8, KLK9, KLRF1, KLRG2, KMO, KMT2A, KMT2B, KMT2C, KMT2D,
KMT2E, KMT5A, KNCN, KNDC1, KNL1, KNOP1, KNSTRN, KPNA7, KPTN, KRABD3, KRAS, KRCC1, KREMEN1, KRI1, KRT1, KRT10, KRT12, KRT126P, KRT13, KRT14, KRT15, KRT16, KRT17, KRT18, KRT18P36
